Organism: Mus musculus
Source: TFLink, small- and large-scale evidence (part 2 of 2)

Targets, continued:
Erp44, Ark2c, Agbl5, Ccdc43, Dis3l2, Cirsr, Anapc16, Rbm18, Mtdh, Actl6a, Stx1a, Parp12, Ankrd10, Tube1, Smad3, Hlcs, Strap, Rnd2, Atxn2l, Ergic3, Paqr3, Irf8, Magi2, Ebf1, U2af1,
Ipo4, Insig2, Crbn, Foxf1, Garin1b, Mkx, Yme1l1, Kcng2, Gtf3c2, Brd9, Pwp1, Elmod2, Ndufa10, Rpl22, Dnajc14, Dctd, Ctnnb1, Sdhc, Zc3hav1, Mib1, C1d, Ndufb3, Cmpk1, Borcs6, Myorg,
Thsd7b, Rfk, Trpv4, Ankrd39, Sphk2, Ankrd34b, Larp4, Tpm2, Eci2, Iftap, Fbxo6, Pdcd10, Col14a1, Ankrd13c, Brca2, Capza1, Gpr15, Pold2, Vpreb1a, Champ1, Dhx29, Zfp710, Myo6, Tia1, Irx5,
Psmc2, Ripor2, Unc5a, Rab5a, Vti1a, Or11m3, Plekha6, Stk24, Zfp82, Rbm39, Nudt18, Atxn7l3, Oxld1, Mitd1, Kcnip2, C8g, Atp5mf, Mea1, Msx3, Myo18a, Bms1, Acin1, Sugt1, Phospho2, Trpc4,
Aptx, Abr, Tbx1, Plekhb2, Mterf1a, Mta2, Peg10, Skap2, Caskin2, St7, Slc26a6, Ntn1, Smg5, Slc30a6, Gusb, Drc10, Tars3, Vps13a, Abcf2, Nsfl1c, Nr6a1, Hemk1, Atf1, Jup, Wsb2,
Zranb3, Sgpp2, Rnaseh2a, Spag17, Ubtd2, Zfr2, Rad1, Acbd5, Mrpl20, Ubqln1, Dennd5b, Kmo, Erlin1, Sik3, Sgms2, Kcnc4, Vps36, Exd2, Patj, Bysl, Nmnat1, Cap1, Skic2, P2ry1, Zfp384,
Snap23, Vdac1, Qrsl1, Mon1a, Ces1h, Ankhd1, Smim33, Wnt7b, Rbks, Mtmr4, Gm49486, Srebf1, Fam120b, Caskin1, Esrrg, Pes1, Use1, Col18a1, Suz12, Mrpl27, Bst2, Prkag3, Pik3r1, Ppan, Nudt8,
Bdp1, Hdac4, Ppil6, H2bc22, Ass1, Cipc, Ebf4, Klhl10, Yipf2, Tmem242, Pafah2, Clic1, Pelo, Hint2, Mthfr, Ano8, Eif4a2, Brox, Gata2, Rpap2, Tulp4, Xrcc4, Prkn, Rnf43, Tmem8b,
Map4, Epsti1, Got2, Ccno, Usp45, Tcf4, Cep19, Exosc7, Irak2, Rnf25, Gramd2a, Rtraf, Ppm1l, Psma4, Ndufaf2, Jakmip1, Pip5k1c, Adam17, Tut1, Six2, Golga7, Rsbn1, Pigb, Aup1, Cntd1,
Slc35h1, Gpr153, Ndufs8, Zfp146, Rccd1, Fgf18, Wdr13, P3h1, Aamp, Tmem216, Slc22a21, Scn5a, Atp2c1, Map1a, Fam72a, Ect2, Gcgr, Ccnt2, Tmcc3, Lrrc8c, Ralgds, Cdca8, Casp6, Ube2v2, Airim,
Hook3, Arhgef1, Ncaph2, Washc1, Rrm2b, Mrpl32, Ncam1, Rab5if, Lox, Dennd6b, Tmem42, Mak, Rpain, 1700064H15Rik, Mef2a, Usb1, Fyb1, Kif20b, Smim8, Dmac1, Slf1, Cops4, Parp3, Usp46, Safb,
Cnot12, Dync1i2, Mesd, Spdef, Fubp3, Nadk2, Sfi1, Timm10, Ak6, Hexd, Foxm1, Rela, Slc66a2, Hspa9, Tmem101, Phf7, Gtf2h4, Mtg1, Dgcr6, Myh7, Cstad, Rusc2, Srsf11, Eloa, Parp2,
Kank2, Azi2, Mettl25b, Gm10549, Lsm14b, Ggps1, Akt2, Vwa5b2, Atosb, Coq9, Bcl2l1, Bclaf1, Kcnn4, Adamts5, Aagab, Shoc2, Lefty2, Vps26c, Macir, Scaf11, Cys1, Rbm15, Ppip5k2, Col26a1, Htr1b,
Slc2a1, Scd4, Tnni2, Tssk6, Mgp, Aph1c, Zbed6, Dnttip2, Apoo, Snhg16, Ankrd13a, Zbtb38, Fbxl19, Hnrnph1, Pola2, BC049762, Rmdn2, Gm28047, Epc1, Mrpl39, Sacm1l, Cdh18, Tprg1l, Tlk2, Gcdh,
Dnm2, Rcc2, Rps17, Nf1, Gstz1, Zc3h7a, Nfkbiz, Tpbg, Cnbp, Cers6, Ifitm2, Zfp407, Stra6, Mapkapk3, P3h3, Gp1bb, Ddit4, Mtmr2, Nufip2, Trim41, Dcaf6, Auh, Srpra, Arhgap32, Hgf,
Tmem164, Ssbp3, Mga, Dhx8, Loricrin, Ube2e1, Armc7, Rpl11, Trabd, Pdxp, Bcl9l, Cfap299, Mrgbp, Ccdc187, Ndufc1, Pycr1, Ppp2r1a, Mpp3, Zfp768, Pak1ip1, Exoc6, Polh, Ckap2l, Smim5, Foxj2,
Aoc1, Zfp532, Braf, Rsrp1, Tsku, Large1, Sdhb, Atg14, Ssb, Hnrnph3, Eloc, Tmem87a, Fbxo42, Kdelr3, Nrep, Ercc6, Jade1, Cyb561a3, Lrrfip1, Meis1, Zfp1, Ypel5, Btf3, Hspa5, Cnn2,
Zwint, Tmem198, Gm20662, Ank, Ccdc59, Rab11b, Naa60, Cpne3, Eef1b2, Efnb2, Kbtbd11, Trmo, Nfu1, Msx1, Pkia, Myo1h, Rnh1, Echdc3, Smarcd3, Ndufb9, Sema3b, Cyb5a, Ube2c, Gpr19, Gm26938,
Rasal2, Zfp148, Gata5, Zfp687, Fam193a, Pla2g2e, Dyrk1a, Pomt2, Kcnq2, Ddx18, Lhfpl6, Ulk1, Rmnd5b, Ubb, Oaz1, Xpnpep3, Lgi1, Trpc4ap, Zfp597, Uba2, Sar1b, Ate1, Smarca4, Med16, Rcor3,
Hnrnpc, Rimklb, Pnpla7, Kif2a, Ndufa6, Tvp23b, Washc2, Klhdc4, Agtpbp1, Insyn1, Spg7, Mtrr, Usp6nl, Foxk2, Zbtb37, Slc35d3, Nfatc3, Aqp6, Slc38a10, Syngr4, Gcat, Bicd1, Cpt1c, Uqcrq, Copg1,
Pigv, Ptpn12, Nek4, 4930519P11Rik, Gadd45a, Qtrt2, Speg, Kif6, Tmem232, Cyp20a1, Sec24a, Eif4a1, Tmpo, Rrp8, Ngly1, Lhfpl7, Ptch1, 8030441M13Rik, Thap2, Hip1r, Vangl2, Ciao2b, Rasl10b, Slc32a1, Rfxap,
Ap3s2, Epb41l4a, Rin3, Spdya, Grpel1, Fam149b, Megf6, Rubcn, Kif18b, Poll, Polr1h, Tcerg1, Eeig2, Ccna1, Mrpl34, Sorcs2, Man2b1, Pabir2, Malt1, Fa2h, Socs5, Ccdc9, Zfp180, Gnai2, Snrpa,
Psme4, Clpp, 3110001I22Rik, Tent4b, Notum, Inhba, Osbp2, Cog1, Prpf3, Txlna, Sptlc2, Med31, Tecr, Asic4, Stk33, Chka, Rapgef2, Mapkbp1, Abcc5, Fam227b, Chek1, Grin2d, Dalrd3, Wdr90, Mief2,
Pamr1, Akr1a1, Psme3ip1, Ahctf1, Pias2, Socs4, Mettl8, Dnajb9, Ywhaz, Yes1, Wdfy1, Ints11, Nup54, Lhx2, Pcif1, Tmem151a, Pdia3, Prkca, Tfap4, Vgf, Qsox1, Stim2, Nkx6-1, Slc7a6, Ccin,
Rad17, Rapgef6, Cldn15, Cygb, Dzip1, Trp53rkb, Entrep2, Trpv2, Basp1, Sumf1, Tle5, Slc75a1, Coasy, Synj2bp, Ihh, Immp2l, Mpz, Ppp6r1, Tnpo3, Matn1, Chd2, Mtus1, Cdk9, Ndufv1, Gmps,
Cnot6l, Homer3, Hoxc6, Tpr, Eaf1, Slc19a2, Hcn3, Klhl23, Cdc26, Nme7, Cct4, Lman1, Ndc80, Rev1, St13, Atp5f1c, Tpst1, Zmpste24, Mxd3, Zswim3, Mrpl33, Nabp2, Edrf1, Gm10720, Ncstn,
Krt87, Rab3gap1, Ndufb5, 4930503L19Rik, Ephb2, Gmnn, Dennd10, Foxl2, Mpp4, Spr, Arhgap10, Anapc5, Acp6, Rtn3, Klc2, Phrf1, Tex14, Pms2, Myo1f, Cog4, Tm6sf1, Xrcc3, Dclk2, Dpy30, Itga10,
Ftl1, Agpat3, Siah1a, Tmem144, Dram1, Rpl10a, Trim47, Pex5, Txndc16, Polr2k, Srcap, Atp6v1f, Akain1, Phc2, Atf2, Ddost, Pex3, Flii, 3110070M22Rik, Kmt2a, Ptges3l, Syngr2, Gtf2ird2, Ptf1a, Rufy4,
B230217C12Rik, Mycbp2, Spdl1, Gpc1, Adcy2, Mafa, Bcat1, BB014433, Foxd2, Krt86, Adrm1, Echdc1, Washc3, Thoc3, Gfpt1, Utp6, Frg2f1, Tyw1, Trio, Mlec, Hoxd13, Atp5pf, Cdc123, Prorp, Arhgdig,
Rai14, Dazap1, Arsa, Ece1, Ccdc47, Dbi, Zfp839, Asrgl1, Fank1, Zfp708, Cdv3, Derl2, Ankmy2, Xpnpep1, Otx1, Rgl2, Stoml2, Stard7, Fundc1, Adcy3, Cptp, D930020B18Rik, Zfp354b, Espn, Tbx2,
Lrrc26, Dcaf17, Tmem165, Gpr152, Rai1, Aldh2, Nxt1, Sez6l2, Shroom1, H2ac1, Tex2, Tzmp1, Pkn3, Rpl28, Dpp7, Gns, Zfp503, Scrt1, Map1b, Primpol, Brms1, Mapre3, Dennd4b, Smu1, Palld,
Nphp4, Sirt1, Pcbp1, Cxcr2, Dusp16, Etfb, Ddx47, Shc3, Eya1, Gabpa, Dnase1l3, Cul5, Gm20696, Obscn, Cd276, Puf60, Aimp2, Banp, Tor4a, Des, Gfap, Srsf1, Shisal2a, Pigx, Zfp335,
Gm14137, Pigz, Spsb1, Akt1s1, Nabp1, Zfp524, Mnmip1, Fth1, Elmo2, Yars1, H2ac7, Cep44, Zfp11, Zfp940, Dag1, Ndufs2, Myo9a, Tmed1, Ndufaf3, Nfat5, Gm11175, Cdk1, Zbed3, Bdh2, Ghr,
Rbm45, Medag, Trpm7, Asxl1, Alg2, Ep300, Camta1, Trip13, Cct5, Srsf10, Myd88, Zmiz1, Emx1, Tmem161b, Src, Slc12a7, Caml, Rab11fip4, Krt80, Zfp523, Ccni, Anp32a, Mri1, Dmtf1, Utp25,
Spats2, Pde4c, Zfand2b, Zdhhc18, Hdhd2, Hoxa1, Acad10, Efcab7, Slc17a5, Ino80e, Fam120c, Cntrl, Irf3, Mfn1, Gnai1, Pls3, Pdap1, Dynlt2b, Ddx23, Slc2a13, Mertk, Rgs12, Lrrc27, Kars1, Pex5l,
Nupr1, Hacd3, Gm11168, Hspb7, Lta4h, Clns1a, Prdm10, Eef1akmt2, Adam33, Limk2, Ndufb11b, Smarcc2, Rnf135, Pcolce, Onecut1, Cct3, Hmgxb3, Cuedc2, Id3, Atp7b, Fbxw17, Rgs3, Kdm6b, Cage1, Mplkip,
Srrt, Acad11, Stambp, Rbmxl1, Gpt2, Sfrp2, Gsdme, Zzef1, Map1lc3b, Skil, Lrrc24, Entr1, Plin2, Tmem271rt, Kmt5b, Glcci1, Katnal1, Swsap1, Sumo1, Pi4ka, Pkm, Skic8, Trim26, Rrm2, Spry2,
Hspb6, Aldh16a1, Camsap1, Tpt1, Mfsd12, Gprc5c, Ncbp2, Gpr39, Mtfr1l, Srsf7, Slc12a5, AA474408, Ckap5, Pdlim7, Krt19, Ttc9c, Slc24a4, Sclt1, Cacna1i, Sertad2, Mdfic, Tmed2, Uqcc2, Plekhg2, Bud31,
Cd164, Man1c1, Slc25a40, Lgals1, Wdhd1, Rbbp7, Pisd, Thoc6, Rpf1, Rnf20, Gna12, E2f3, Zbtb8os, Copz1, Chrdl2, Smpd2, Zdhhc12, Tent5b, Pola1, Gm9945, Ulk3, Cul7, Resf1, Upf2, Ppp1r21,
Rraga, Zswim7, Pck2, Ltbp4, Pcbp2, Rpl18, Ccdc57, Sp4, Etfa, Ccna2, Gsx2, Med6, Flt1, Gm10447, Zfp281, Plekha7, Rpl13a, Trpm8, Atp6v0a1, Ppil3, Trbj1-3, Cep135, Fbxl9, Dst, Gnl2,
Ccdc152, Cdc25a, Polr1g, Nptx2, Ercc4, Ccnh, Ccdc15, Zbtb17, Sh2d5, Prorsd1, Nup58, Srp19, Zkscan8, Vps26a, Bcar3, Usp19, Pcdh12, Kdm5b, Micu1, Dlec1, Spdye4b, Pla2g2c, Trim23, Lpcat3, Gba2,
Rps9, Hycc2, Rnf170, Pbld2, Commd6, Tomm22, Cmc2, Cd68, F3, Zfp266, Rbsn, Elmod3, Tacstd2, Zfand2a, Ccl4, Or2a12, Utf1, Polg, Ube2j1, Trp73, Rsu1, Axin2, Mtmr9, Gm43738, Gins2,
Sbf1, Zfyve16, Cd82, Map2k7, Jdp2, Urm1, Kmt5a, Cfap36, Foxj3, Slc44a5, Hipk2, Dnai2, Ephx4, A330017A19Rik, Jmjd6, Odf2l, Eif4e3, Proser1, Slc27a5, Asic3, Calca, Ehd1, Ppp1r18, Apmap, Prdm14,
Cops7b, Atp5f1b, Lias, Mlxip, Nkx1-1, Rexo1, Slc22a4, Gpr173, Brd3, Phlda3, Fam184a, Zfp950, Lyplal1, Snrpd1, Gipc1, Foxn2, Mtap, Nop58, Mtch2, Rtbdn, Muc5ac, Ubqln2, Pcgf1, Tfam, Stard13,
Ptn, Atf5, Gne, Gtf3c3, Xbp1, Ankrd46, Clp1, Sgce, Desi1, Cbx8, Klf3, Por, Prkci, Ndufs7, Flna, Add1, Sp1, Ndufaf8, Zfp423, Polr3k, Cav1, Cntrob, Fdft1, Man2b2, Med14,
Rps26, Hormad2, Zdhhc5, Actg1, Bmal1, Anapc11, Ubc, Ccm2, Acad8, Steap1, Msto1, Msrb1, D3Ertd751e, Mylip, Inha, Tmco1, Erp29, Hoxa11, Josd2, Pja2, Nprl3, Slc16a3, Inpp1, Mat2a, Gm28557,
Wdr41, Hirip3, Nelfa, Crat, Stk11, Cul1, Uap1l1, Cdk5rap3, Qki, Pfdn2, Ankle2, Tti1, Dis3, Cwc27, Ythdc1, Nrg2, Gem, Dele1, Htr4, 4933406P04Rik, Orc5, Tmem116, Ash1l, Tpm3, Slc20a1,
Lrrc45, Dysf, Rpf2, Man1a2, Dtwd1, Med30, Ankrd63, Gemin4, Ampd2, Cyfip2, Gzf1, Ints14, Taf10, Timp3, Terf1, Arhgef16, Bcan, Phospho1, Ino80, Kdm3b, Snw1, Pan3, Gm20715, Lrrc40, Megf9,
Phf14, Ing2, Frrs1l, Ercc6l2, H2ac20, Fastkd3, Cadm1, Sh3bp4, Mical1, Gclm, Gm16253, Acox1, Arl8b, Pofut1, Rprml, Exoc7, Npc2, Fyttd1, Prdm13, Vps26b, Sp3, Cul4a, Lrp3, Ccm2l, Clcc1,
Gcc1, Rusc1, Aldh1l2, Tmem219, Usp38, Fbxl5, Dcun1d1, Rnf216, Rpl35a, Hipk4, S100a6, Hhip, Hnrnpa2b1, Gbf1, Fam135b, Camk2b, Lrrc71, Ptpn14, Lrfn4, Pmf1, Eml1, Taf8, Zfp579, Dot1l, Brpf1,
Gm28230, Net1, Slc22a5, Cdk2ap1, Vps28, Fam171a1, Iqgap3, Cst11, Pnisr, Dnaja3, Rnft1, Zfp36l2, Paxbp1, Tubb2b, H2bc21, Hmgn1, Tpra1, Pex11b, Sim2, Zfand3, 1810024B03Rik, Cadm2, Asf1b, Prrc2b, Tiparp,
B4galnt1, Slc25a39, Rprd1b, Duox2, Eps8, Pafah1b3, Fstl3, Map2k2, Urgcp, Cep55, Vmac, Abitram, Nuf2, Marf1, Txnrd1, Nxph1, Prrg2, Iqcg, Gsc2, Polr2a, Lmx1a, Pgam1, Mrps11, Scrn3, Trp53bp1,
Gk5, Fam53b, Vps9d1, Ralbp1, Dio3, Coa4, Hr, Rpa3, Eif4e2, Srrm1, Mipep, Bag2, Eef2k, Mis12, Eral1, Tnfaip1, Msi2, Shroom3, Abhd12, Sir2l1, Vps53, Rpl37, Lekr1, Fhdc1, Nell1,
Tanc2, Hoxa7, Six6, Ap3m1, Ppt1, Adgrl1, Itgav, Dus4l, Ifrd2, U2af1l4, Eif3i, H3c1, Zscan2, Cep290, Fbxl12, Faap100, Scd2, Cfap61, Rps21, Yeats4, Dph6, Ndufs1, Cdh22, Elovl6, Naa38,
Scpep1, Pigu, Dipk1c, Dnmt1, Srgap2, Tmem161a, Atg16l1, Tlx2, Nsl1, Eif4g3, Emc6, Nrxn2, Rhoa, Cenpm, Brat1, Cdkn2c, Pyroxd1, Adnp2, Ank1, Tmem128, Kcnab1, Polrmt, Kif11, Tbc1d22a, Mapk8ip2,
Alg3, Dusp9, Chst15, Lrsam1, Cep152, Neurl2, Col27a1, Sugct, Psmc1, Col15a1, Tef, Tiprl, Lman1l, Oaf, Kpnb1, Rtn4ip1, Jrkl, Gm17535, Ccdc77, Ddrgk1, Adamtsl2, Kel, Eci1, Zfp62, Utp23,
Haghl, Dhx15, Upp2, Tmem230, Esr1, Fcf1, Tsc22d2, Itgax, Ighmbp2, Ddx6, Fam133b, Zbtb40, Mphosph9, Meig1, Ets1, Tdg, Sh3rf3, Hmox1, Tmem209, Elp1, Lypd6b, Zfp825, Plekho2, Nckap5l, Fam169a,
Polr2i, Rsad1, Prkacb, Mapk1, Kcnmb4, Ina, Zbtb43, Zswim4, Zfhx3, Rpl5, Oard1, Nol4l, Bivm, Tlr3, Cdc40, Akap8l, Dcun1d3, Carmil1, Odr4, Hnrnpf, Tes, Cracdl, C1qa, Rcc1, Rufy3,
Lcmt2, Upf1, Hnrnpa1, Wfdc5, Ngdn, Cntn5, Cbln1, Trim13, Ccnt1, Casd1, Klc1, Pnma2, Sox5, Emc4, Zfp46, Manf, Hypk, Nr4a1, Cdpf1, Arl6ip6, Tbc1d19, E030030I06Rik, Tex29, Gpatch11, Ubqln4,
Apba1, Tasor, Ajuba, Cnppd1, Rdh5, 4930447C04Rik, Idi1, Fmo5, Prelid3b, Wdr37, Mrps2, Mxi1, Trmt13, Cacna1h, Asah1, Mrps17, Setd6, Zfp143, Thoc7, Eed, Fbxo36, Dclre1b, Opa1, Plcl2, Akap10,
Camk2g, Prr3, Nop56, Asic1, Bola1, Cenpa, Gm5447, Polk, Ciz1, Cnpy1, Ywhae, Amdhd2, Ccnl2, Cul2, 6430548M08Rik, Myl6, Prpf40a, Tomt, Nbea, Csf3r, 2310009B15Rik, Trp53inp1, Ptpa, Snx31, Gpsm1,
Pip4k2a, Gpc5, Htra2, Sirt6, Pcbp3, Ccn4, Myadm, Hspa1b, Hyou1, Egfr, Rap1b, Pmm1, Niban3, Sh2b2, Cyp2s1, Parpbp, Aar2, Ccdc163, Cpd, Tacc3, Orc6, Nudt5, Tcerg1l, Setx, Riok1,
Shq1, Ntrk2, Psmb4, Ccar1, Tmsb10, Tsc22d4, Ttc5, Zgrf1, Tomm70a, Arhgap20, Ints2, Dusp11, Acbd3, Mkks, Tfap2c, Knl1, Rnaseh1, Atp6v1c1, Ascc1, Map6, Isy1, Tnks2, Cacng2, B4gat1, Fam81a,
Eri1, Spata20, Tcirg1, Orai1, Ywhah, Zfp846, Tox2, Nrip1, Mterf3, Spred2, Pcyt1a, Katnb1, Mrps9, Nrn1, Tcf7, Pdik1l, Tmem258, Gpr132, Creld1, Paox, Hells, Arvcf, Larp7, Icam1, Birc5,
Gm10719, Col5a3, Ttc39d, Kat5, Uqcc4, Supt16, Vamp3, Pth1r, Eipr1, Ddx21, Psme3, Evc2, Mastl, Arl6ip4, Ndufc2, Xpa, Eomes, Zfp57, Kansl3, Slc39a7, Iglon5, Ccdc51, Slc19a3, Sp6, Pradc1,
Rps27, Lrrc1, Gm5134, Smc4, Tmem131l, Arhgap24, Dab2, Yy1, Sertad3, Mrpl44, Naglu, Sulf2, Trpv1, Dand5, Npnt, Gsk3b, Nek11, Togaram1, Nars2, Uggt2, Loxl1, Zfp40, Gm9958, Stam, Stk16,
Casz1, Brd10, Tbc1d14, Rspo1, Setd7, Mov10, Ccl22, Fmo1, Eif2s1, Gtpbp4, Napb, Plch2, S100a3, Anxa6, Cx3cl1, Elp5, Pclaf, Nsmf, Cacng3, Zbtb7b, Tpm1, Slc25a4, Ndufa3, Ift46, Foxd1,
Islr2, Ccdc88a, Actn1, Zfp110, Cracd, Nrgn, Cic, Msl3, Alkal1, F2rl2, Kif20a, Engase, Tmem11, Osgep, Eaf2, Fam221b, Ccn1, Etv3, Glb1l, Hes6, Tubb2a, Cdan1, Rabl6, Hsf1, Cuta,
Dcp2, Pkd2, Slc31a1, Olig2, Bmp1, Numb, Foxn4, Tollip, Rab40b, Sec16a, Drg2, Vsig10, Sstr3, Copa, Grm4, Jag1, Sema3a, Glrx2, Zyx, Vim, Fam53a, Letm1, Tmem238, Coq6, Wdcp,
Acox3, Ogfrl1, Fkbp1a, Sec31a, Zfyve21, Coa7, Gata4, Rbm19, Nr2f6, Gramd4, Thap3, Pex13, Spty2d1, Zc2hc1c, Tbrg4, Ets2, Ndufb4, Prpf31, Zfp319, Alg8, Isg20l2, Gadd45b, H2-T23, Rex1bd, Ccdc171,
Tmem190, Lipt2, Gm11627, Dnajc12, Fam174c, Hdlbp, Slc25a48, Camkk2, Usp30, Psma1, Cdh23, Atad1, Ing1, Pou2f1, Ccdc134, Rbis, Ckap2, Brd2, Gpbp1, Ttbk2, 2310022A10Rik, Sephs1, Pls1, Micu2, Cacna2d3,
Gm13283, Dipk2a, Ptgs2, Syt4, Slc35f5, Mrc2, Fam234a, Mphosph8, Wac, Nufip1, Ift172, Tspoap1, L2hgdh, Ppp1r26, Trip6, Rab2b, Gpr107, Maml3, Zfp236, Drc7, Slc35a1, Ankrd40, Smdt1, Gart, Gata3,
Grb10, Mcm7, Mycbp, Zfp758, Fam114a1, Zfp696, Jhy, Nras, Rnpepl1, Gm10401, Calr, Gins1, Gm11110, Crip2, Ddit3, Nuak2, Gm37240, Glt28d2, Sh3bp1, Suds3, Ints6, Atp5mc2, Rps6kc1, Podnl1, Lrrc46,
Slc68a1, Tyw3, Sart1, Shld2, Trip12, Mapkapk5, Per3, Naa12, Pkd2l2, Zfp691, Arid1a, Dydc1, Barhl2, Epha8, Cryzl1, Lztr1, Tmem263, Zfp551, 3110082J24Rik, Hspe1, Taf6, Dmac2l, Nipsnap2, Prkar1a, Pbrm1,
Sec16b, G2e3, Rdx, Gbx2, Gm29427, Lamtor2, Zfp580, Nacc2, Clec2d, Atat1, Nsun3, Odad1, Mettl9, Nectin1, Hira, Aatk, Eef1akmt4, Foxc1, Tusc1, Acad12, Omp, Trank1, Slc33a1, Erbb4, Prcp,
Cmc1, Ercc8, Oasl1, Commd4, Spout1, Supt7l, Ppp1r16a, Haus4, Cdh24, Uqcrc2, Man2c1, Tmem79, Pask, Fblim1, Pip4p2, Trim45, Ahsg, Nutm2, Edf1, Vps33a, Bcas2, Aff1, Pcnx4, Ubxn10, Csrp2,
Col9a1, Antkmt, Ezh2, Csrnp2, Pdha1, Loxl3, Rnf38, Asb6, Cluh, Syt2, Ctsa, Wnk2, Snx5, Ahrr, Pdcl3, Eea1, Plec, Dvl3, Wdr18, Sash1, Wdr38, Med18, Lmbrd1, Rpusd1, Aff4,
Ubald1, Blcap, Lims2, Klhl12, Prss23, Efcab3, Ppp1r15b, Gm10837, Rtn4, Svbp, Dstyk, Ghitm, Phkb, Pml, Hectd1, Kcnt1, Dnmt3a, Gabpb2, Slc60a2a, Zscan12, Dmkn, Rab24, Mbd3, Slirp, Map3k6,
Slc25a30, Eno2, Dlx4, Phpt1, Rpl18a, Hinfp, Fscn1, Hexim1, Mrpl10, Sema5b, Gscdt, Exoc8, Wbp4, Kcp, Eif1b, Fhl4, Pde10a, Drosha, Tbcd, Vps45, Pole3, Ubiad1, Fam180a, Ccdc88c, Tasor2,
Ap1g2, Plekhg4, Rora, Gm20390, Nudt4, Recql, Pde5a, Mtg2, Wnt2b, Fbxo7, Wdr36, Amotl2, Bbc3, Kpna1, Tmem234, Atp6v1e1, Mex3b, Arfip2, Nop53, Lrp8, Pik3cd, Slc25a24, Mapk7, Ivns1abp, Tmem167,
Atp5mc1, Zfp444, Renbp, Rad50, Hoxa9, Sall4, Tmf1, Slc1a7, Tob1, Phlda1, Olfml3, Klhl34, Ccn5, Bmp6, Rbm20, Bola3, Psmc6, Megf10, Nfatc2ip, Fancd2, Atp10d, H4c1, Kcnk15, Park7, Arf4,
Hspb2, Mpst, Ern1, Rhot1, L1td1, Lsm8, Anapc15, Emc10, Taf5l, Cdkl2, Ypel1, BC025920, Trim35, Cad, Scamp2, Thumpd3, Phf2, N4bp2, Rab12, Atp1a1, Nudt19, Dusp12, Krt83, Rdh11, Agpat4,
Cped1, Fem1b, Pafah1b1, Pdlim2, Rest, Runx2, Phax, St6galnac6, Afdn, Psph, Cep295, Trappc14, Ntrk1, Cpne5, Sharpin, Nle1, Tmem39a, Wdr45b, Zfp628, Cenpu, H2ac12, Arhgdia, Cox7a2, Trbj1-4, Slc30a1,
Fbxo9, Paics, Chd3, Rpl29, Prdx2, Kdm6a, Rassf7, Ajm1, Zc3h11a, Tmem167b, Fam13b, Tbc1d1, Sf3a3, Elk4, Zfp619, Wfs1, Tox, Cnih1, Exosc3, Mapda, Arid5a, Nfs1, Lcn9, Cbx2, Irs2,
Zcchc4, Kiz, Adck5, Clptm1l, Uvssa, Gbx1, Exosc4, Ssr4, Elf2, Cdh3, Mrpl30, Aacs, Traf3ip3, Fau, Ppp1r10, Nbdy, Ccnyl1, A930033H14Rik, Gale, Strn4, Polm, Tma16, Hmgb2, Tcte2, Atp6v1c2,
Epo, Chrna1, Brf2, Trappc8, Nktr, Nhlrc3, Fgf3, Pithd1, Rhoc, Arhgef19, Spp1, Dnajb2, Mrpl15, Ndufb2, Plekha2, Tedc1, 4933430I17Rik, Yju2b, Inip, Zfp740, Kirrel2, Oxsm, Tmem59, Slc5a11, Prc1,
Pycr2, Tph2, Ints13, Lpin2, Romo1, Mnx1, Snrnp27, Foxa1, Tgfbrap1, Pim3, Ddx25, Cblb, Septin2, Acvrl1, Ccdc102a, Osbpl5, Srsf9, Selenoi, Adgrb1, Zfat, Arl1, Ogfod1, Atp9a, Herpud2, Hpdl,
Urod, Fut10, Ptges3, Gle1, Hnrnpu, Rufy1, Lgals12, Atpaf2, Noazfp, Spag1, Twist1, Rrp1b, Cdc73, Fat1, Arhgap11a, Lix1, Osbpl10, Mcoln1, Gpalpp1, Zbtb49, Srl, Ermap, Myo10, Mrps23, Fitm2,
Zbtb7a, Gpatch2l, Hspa4, Cdca3, Kctd9, Tbr1, Cacna1a, Vipas39, Aldh18a1, Gstt3, Casr, Tbpl1, Asph, Crk, Sh3bp5, Rprd2, Tmem175, Psmd12, Rab3gap2, Nif3l1, Myo5b, Gpx4, Rxfp4, Zcchc2, Lnpk,
Col2a1, Raph1, C3ar1, Ankrd9, Anapc1, Gm10644, Lbx1, Ncbp3, Slc9a1, Ddb1, Cpsf3, Trim72, Nectin3, Zcchc14, Mmp14, Mrpl47, Mns1, Ccdc17, Zfp963, Itln1, Mapk12, Gad1, Zfp712, Rbmx, Commd1,
Bloc1s5, Pla2g4b, 2310061I04Rik, Smim7, Il10rb, Pde6a, Septin9, Dda1, Polr1b, Prpsap1, Nup153, Serf2, Ap4m1, Barhl1, Rpgrip1l, Rasd2, Atxn10, Lrrc4c, C1ql4, Tgif1, Akirin2, Morn2, Arl8a, Pdss2, Tmem69,
Cep63, Nsd3, Gatd1, Aven, Kdm4a, Sass6, Caln1, Slx1b, Gpat3, Tm4sf1, Trp53bp2, Fam90a1b, Abhd11, Herc2, Atxn7l2, Diablo, Creb3l3, Eif5a, Kitl, 4930558K02Rik, P4hb, Bcl7b, Pnkp, Prdm6, Zfyve1,
Cdc25b, Rasa3, Catsper2, Sugp2, Hjurp, Gfra1, Oxr1, Ilf3, Bri3, Msantd2, Commd1b, Slc19a1, Srrm2, Ppp1cc, Inca1, Gm10722, Mrps18c, Cenpn, Ripk1, Nkiras2, Rps6ka2, Invs, B430218F22Rik, Ccng2, Enpep,
Wapl, Hspa8, Mrpl23, Tarbp2, Rbak, Rassf1, Spns1, Maf1, Thada, Rras, Bmp7, Emp3, Gins3, Mark1, Galnt1, Adam9, Ebag9, Cd320, Tnfsf12, Rps25, Ephx3, Slc25a1, Tmem201, Csnk1g1, Mapk8ip1,
Agap3, Lsm4, Angptl2, Cd151, Sla, Tbc1d13, Camkv, Hoxd4, Ltbr, Kpna7, Xrn1, L3mbtl3, Bag6, Rps6ka4, Fastk, Sipa1, Nol4, Tigar, Stard6, Esd, Gtf3c6, Noxred1, Nbeal1, Iqank1, Smad5,
Cfap184, Sipa1l3, Dhx32, Gli1, Mroh2a, Atm, Thyn1, Pcnt, Tars2, Sco1, Smad7, Trim39, Hdac10, Zfp367, Pkmyt1, Smurf1, Rmnd5a, Cenatac, Abi1, Cdkn1b, Sppl3, Capn1, Cdc42bpa, Ache, Hadha,
Gnpat, Anxa5, Lin52, Myo15b, Prpf18, Gin1, Yju2, Atp6v1g1, Xpo1, Myo5a, Dcaf11, Faah, Morc2a, Marchf6, Ganc, Rnmt, Chchd3, Cldn23, Chpf, Serpini1, Sgk1, Tmem222, Fgd5, Rabep2, Oxct2a,
Cox5a, Tle3, Ist1, Glyr1, Hyal2, Pick1, Mest, Rbm6, Mindy3, Psip1, Mboat7, Pllp, Tdrd3, Klhdc10, Mettl15, Prdx1, Ece2, Wipi1, Heatr6, Bloc1s2, Pias3, Irx2, Rimkla, Prn, Ecd,
Exosc10, Cend1, Rrp9, Spire2, Kin, Mterf4, Zfc3h1, Lratd1, Ikzf2, Hsp90ab1, Traf7, Arrdc5, Mthfd1, Mak16, Bola2, Nudcd1, Btbd2, Ciart, Rps6ka1, Wbp11, Ror2, Dnajc2, Pum3, Ppat, Dhodh,
Srcin1, Tapbp, Amn1, Fbxo31, Mid1, Tmem135, Tlx3, Mlycd, Acss2, Slc37a4, Hic2, Rbm46, Arrdc3, Tusc2, D130043K22Rik, Abcc10, Vcan, Tmtc3, Nup88, Snrpb2, Nefh, Cdc50a, Wdr1, Ark2n, Naa16,
Bmi1, Rnf185, Alg10, Gls, Sh3gl1, Poglut1, Gprasp1, B3gnt2, Zfp516, Nisch, Zfp763, Cdc7, Hoxc8, Tmem120a, Zdhhc1, Gpd2, Inava, Bmf, Sat1, Slc30a2, Dpp9, Ip6k2, Pitx1, Ccdc73, Notch1,
Capn10, Patl1, Gm6133, Rps2, Rwdd3, Otp, Mgat4e, Polr3gl, Ndufv2, Sympk, Rnls, Sardh, Hykk, Zfp428, Myom2, Ccdc174, Ptp4a3, Lyset, Hnrnpd, Pdia5, Mob1a, Glul, Ift22, Timm10b, Clca2,
Ddx39b, Idh1, Babam2, 2310057M21Rik, Abraxas2, Orc1, Bbx, Vmp1, Lemd1, Hoxb4, Actr2, Nkpd1, Slc52a2, Itgb1, Tbc1d2b, Ubp1, Syngap1, Dlat, Rreb1, Tfdp1, Zfp438, Papola, Wdr55, Calm1, Vipr1,
Ints9, Zfp866, Mrps33, Rps18, Ccng1, Pus10, Hspa12b, Kcnk5, Il3, Barx1, Vps13b, Ccdc83, Nop2, Srsf5, Mtf2, Psmd5, Ccdc107, Pms1, Dpysl3, Tulp1, Helq, Pigl, Irf2, Cfap298, Ralgps2,
Wdr93, H2ac8, Cttnbp2nl, Khsrp, Smarca5, Diras2, Kbtbd3, Zcchc9, Smad6, Abce1, Bnc2, Tlr4, Ankrd37, Ccpg1, Katna1, Qrich1, Lsamp, Pole2, Ddx56, Clcn6, Prox2, Trmt44, Gpr62, Bmpr2, Pnrc1,
Arid3c, Clu, Nf2, Ankrd26, Rwdd1, Rgp1, Brinp3, Sec23a, Gtf2f2, Plcb4, Raf1, Tmem191, Msi1, Camsap2, Psmb3, Gmppa, Trip4, Fam221a, Spata17, Map3k3

Transcription factor: Ezh1 (enhancer of zeste 1 polycomb repressive complex 2 subunit)
